AZD-7648
Homo sapiens, Probes & Drugs

Targets (10):
- ATM (ATM serine/threonine kinase): cellular pActivity 4.75
- CSF1R (colony stimulating factor 1 receptor): biochemical pActivity 5.5
- MTOR (mechanistic target of rapamycin kinase): biochemical pActivity 5.86
- PIK3CA (phosphatidylinositol-4,5-bisphosphate 3-kinase catalytic subunit alpha): inhibitor; biochemical pActivity 7.0; cellular pActivity 4.85
- PIK3CB (phosphatidylinositol-4,5-bisphosphate 3-kinase catalytic subunit beta): biochemical pActivity 5.6
- PIK3CD (phosphatidylinositol-4,5-bisphosphate 3-kinase catalytic subunit delta): biochemical pActivity 6.12
- PIK3CG (phosphatidylinositol-4,5-bisphosphate 3-kinase catalytic subunit gamma): inhibitor; biochemical pActivity 7.28; cellular pActivity 5.86
- PIK3R1 (phosphoinositide-3-kinase regulatory subunit 1): biochemical pActivity 6.12
- PRKDC (protein kinase, DNA-activated, catalytic subunit): inhibitor; biochemical pActivity 8.12; cellular pActivity 7.05
- TTK (TTK protein kinase): biochemical pActivity 5.3
